# ubiquitin conjugating enzyme activity (GO:0061631)

Organism: Mus musculus
Source: miEAA, GO Annotations indirect mature

microRNAs (45):
- mmu-miR-222-3p
- mmu-miR-376c-3p
- mmu-miR-431-5p
- mmu-miR-129-1-3p
- mmu-miR-149-5p
- mmu-miR-5101
- mmu-miR-26a-5p
- mmu-miR-129-2-3p
- mmu-miR-34b-5p
- mmu-miR-323-5p
- mmu-miR-350-3p
- mmu-miR-706
- mmu-miR-3064-5p
- mmu-miR-682
- mmu-miR-667-3p
- mmu-miR-1928
- mmu-miR-3470b
- mmu-miR-665-3p
- mmu-miR-10b-5p
- mmu-miR-221-3p
- mmu-miR-362-5p
- mmu-miR-124-3p
- mmu-miR-129-5p
- mmu-miR-3087-3p
- mmu-miR-450b-5p
- mmu-miR-804
- mmu-miR-5125
- mmu-miR-452-3p
- mmu-miR-3085-3p
- mmu-miR-3089-5p
- mmu-miR-181a-5p
- mmu-miR-669e-5p
- mmu-miR-1896
- mmu-miR-335-3p
- mmu-miR-3110-5p
- mmu-miR-1953
- mmu-miR-466l-3p
- mmu-miR-15a-5p
- mmu-miR-3060-3p
- mmu-miR-339-5p
- mmu-miR-190a-5p
- mmu-miR-1195
- mmu-miR-10a-5p
- mmu-miR-1264-3p
- mmu-miR-3474
